oxidoreductase activity, acting on paired donors, with incorporation or reduction of molecular oxygen, reduced ascorbate as one donor, and incorporation of one atom of oxygen
Sus scrofa, Gene Ontology annotations

Catalysis of an oxidation-reduction (redox) reaction in which hydrogen or electrons are transferred from reduced ascorbate and one other donor, and one atom of oxygen is incorporated into one donor.

Identifier: GO:0016715
Parent terms: is a monooxygenase activity; is a oxidoreductase activity, acting on paired donors, with incorporation or reduction of molecular oxygen
Child terms with annotated genes: dopamine beta-monooxygenase activity (3); peptidylglycine monooxygenase activity (1)
Aspect: molecular function
Evidence codes: IBA biological aspect of ancestor; IEA electronic annotation

Genes annotated directly (4):
- DBH (dopamine beta-hydroxylase): enables, IEA
- MOXD1 (monooxygenase DBH like 1): enables, IEA; IBA
- MOXD2 (monooxygenase DBH like 2): enables, IEA; IBA
- PAM (peptidylglycine alpha-amidating monooxygenase): enables, IEA
